Organism: Rattus norvegicus
Source: Gene Ontology annotations
Aspect: molecular function
Evidence codes: IBA biological aspect of ancestor; IEA electronic annotation; ISO sequence orthology

Genes annotated directly (1):
- Pgm2l1 (phosphoglucomutase 2-like 1): enables, IBA; IEA; ISO

GO term: glucose-1,6-bisphosphate synthase activity
Catalysis of the reaction: 3-phospho-D-glyceroyl phosphate + alpha-D-glucose 1-phosphate = 3-phospho-D-glycerate + alpha-D-glucose 1,6-bisphosphate + H+.
Identifier: GO:0047933
Parent terms: is a kinase activity; is a phosphotransferase activity, alcohol group as acceptor
